Organism: Homo sapiens
Source: Harmonizome dataset HPO Gene-Disease Associations
Set type: phenotype
Association: gene-phenotype associations by mapping disease genes to disease phenotypes
Measurement: association by data aggregation

Genes (230):
A2ML1, ABCC8, ACVR1, AKT1, ALX3, AMER1, ANKRD11, ARID1B, ARL6, ATR, ATRIP, ATRX, B3GLCT, BAZ1B, BBS1, BBS10, BBS12, BBS2, BBS4, BBS5, BBS7, BBS9, BCOR, BCR, BLM,
BMP2, BMP4, BMPR1B, BPNT2, BRAF, BRCA2, BRIP1, BUB1, BUB1B, BUB3, C12orf57, CANT1, CCDC8, CCNQ, CD96, CDC6, CDT1, CEP152, CEP290, CEP57, CHD7, CHL1, CHRNA7, CHSY1, CITED2,
CLCF1, CLIP2, CNTN4, COL11A1, CPAP, CRBN, CREBBP, CRKL, CRLF1, CUL7, DPAGT1, EBP, EFNB1, EIF4A3, ELN, EMG1, ERCC4, ESCO2, EVC, EVC2, EZH2, FANCA, FANCB, FANCC, FANCD2,
FANCE, FANCF, FANCG, FANCI, FANCL, FANCM, FGD1, FGF10, FGFR2, FGFR3, FLII, FLNA, FLNB, FNBP4, GABRD, GATA4, GATA5, GATA6, GCK, GDF1, GDF5, GJA1, GJA5, GPC3, GPC4,
GTF2I, GTF2IRD1, H19, HDAC4, HDAC8, HIC1, HMGA2, HOXA11, HOXA13, HOXD13, IFT122, IFT27, IFT43, IGF1, IGF1R, IHH, INS, JAG1, KAT6B, KCNAB2, KCNJ11, KCNJ2, KIF7, KMT2A, KPTN,
KRAS, L1CAM, LEMD3, LIG4, LIMK1, LMBR1, LMX1B, LZTFL1, MAPK1, MASP1, MBD5, MED12, MKKS, MKS1, NAA10, NDN, NIPBL, NKX2-5, NOG, NRAS, NSUN2, OBSL1, OFD1, ORC1, ORC4,
ORC6, PAFAH1B1, PALB2, PCNT, PHGDH, PIEZO2, PIGL, PIK3R1, PITX1, PNPLA6, PQBP1, PRDM16, PTEN, PTH1R, PTPN11, RAB18, RAB23, RAD21, RAD51C, RAF1, RAI1, RB1, RBBP8, RBM8A, RFC2,
RIT1, RNF216, RNU4ATAC, ROR2, SALL1, SALL4, SATB2, SCARF2, SEMA3E, SF3B4, SH3PXD2B, SHANK3, SHH, SHOX, SIM1, SIX6, SKI, SLC26A2, SLC2A10, SLCO5A1, SLX4, SMAD4, SMC1A, SMC3, SMOC1,
SNRPN, SOS1, SRCAP, STUB1, SULF1, TBL2, TBX1, TBX15, TBX2, TBX4, TCTN3, TFAP2A, TFAP2B, TP63, TRIM32, TRPS1, TRPV4, TTC8, TWIST1, UBR1, VPS13B, WDPCP, WDR19, WDR35, WNT5A,
WNT7A, XYLT1, YWHAE, ZC4H2, ZFPM2

Gene set: radial deviation of the hand or of fingers of the hand
Link: http://compbio.charite.de/hpoweb/showterm?id=HP:0009485
